Organism: Homo sapiens
Source: Enrichr library PFOCR Pathways 2023
Set type: genes read from a pathway figure of a published paper
Resource: https://pfocr.wikipathways.org/

Genes (9):
- EGFR (epidermal growth factor receptor)
- HGF (hepatocyte growth factor)
- TGFB1 (transforming growth factor beta 1)
- USF2 (upstream transcription factor 2, c-fos interacting)
- CCN2 (cellular communication network factor 2)
- SKI (SKI proto-oncogene)
- KCP (kielin cysteine rich BMP regulator)
- BMP7 (bone morphogenetic protein 7)
- SRC (SRC proto-oncogene, non-receptor tyrosine kinase)

Gene set: PMC3188682 F3
Study: PMC3188682
